Organism: Mus musculus
Source: MSigDB 2026.2.Mm, GO molecular function

Members (12):
- Ace (angiotensin I converting enzyme)
- Amy1 (amylase 1, salivary)
- Amy2a1 (amylase 2a1)
- Amy2a5 (amylase 2a5)
- Ctsc (cathepsin C)
- Nlgn4l (neuroligin 4-like)
- Npr3 (natriuretic peptide receptor 3)
- Nqo2 (N-ribosyldihydronicotinamide quinone reductase 2)
- Nudt16 (nudix hydrolase 16)
- Slc22a6 (solute carrier family 22 (organic anion transporter), member 6)
- Tdg (thymine DNA glycosylase)
- Wnk4 (WNK lysine deficient protein kinase 4)

Gene list: GOMF_CHLORIDE_ION_BINDING
chloride ion binding
Exact source: GO:0031404
